# multiple sclerosis, relapsing-remitting

Organism: Homo sapiens
Source: Harmonizome dataset GAD Gene-Disease Associations
Set type: disease
Association: gene-disease associations curated from genetic association studies
Measurement: genetic association by data aggregation from genome-wide association and other genetic association studies

Genes (20):
APOE, NOS2, HLA-A, CDC42, HLA-DQB1, SLC1A2, ADAR, HLA-DQA1, OAS3, ALOX5, IFNAR2, HLA-B, HLA-DRB1, CD58, PGGT1B, TGFB1, ADAM10, KLC1, STAT3, HLA-C
